Organism: Homo sapiens
Source: Enrichr library PFOCR Pathways 2023
Set type: genes read from a pathway figure of a published paper
Resource: https://pfocr.wikipathways.org/

Genes (11):
SMAD6, RUNX2, SMAD1, HDAC4, SMAD2, MKKS, SMURF2, SMAD3, SMAD4, SMAD7, SMAD5

Gene set: PMC7956574 F2
Study: PMC7956574
